ribosomal subunit export from nucleus
Bos taurus, Gene Ontology annotations

The directed movement of a ribosomal subunit from the nucleus into the cytoplasm.

Identifier: GO:0000054
Synonyms: ribosomal subunit export from cell nucleus; ribosomal subunit export out of nucleus; ribosomal subunit transport from nucleus to cytoplasm; ribosomal subunit-nucleus export
Parent terms: is a ribosome localization; is a nuclear export; is a establishment of organelle localization; part of ribosome biogenesis
Child terms with annotated genes: ribosomal large subunit export from nucleus (10); ribosomal small subunit export from nucleus (10)
Aspect: biological process
Evidence codes: IBA biological aspect of ancestor; IEA electronic annotation

Genes annotated directly (2):
- LSG1 (large 60S subunit nuclear export GTPase 1): involved in, IBA
- EIF6 (eukaryotic translation initiation factor 6): involved in, IBA; IEA

Genes annotated directly: involved in, IEA (4):
- G5E619
- LOC132346044 (GTP-binding nuclear protein Ran-like)
- RAN (RAN, member RAS oncogene family)
- XPO1 (exportin 1)

Further genes annotated to more specific terms (9):
SDAD1, NPM1, E1BCL3, NMD3, NUP160, NUP88, BUD23, RPS15, LTV1
